Organism: Homo sapiens
Source: Rat Genome Database disease ontology annotations
Evidence codes: IAGP association of genotype and phenotype; ISS sequence or structural similarity

Genes annotated directly (5):
- FBXL4 (F-box and leucine rich repeat protein 4): IAGP from ClinVar PMID:23993193; IAGP from ClinVar PMID:24033266
- MPV17 (mitochondrial inner membrane protein MPV17): IAGP from ClinVar; IAGP from ClinVar PMID:17576681; IAGP from ClinVar PMID:23714749
- POLG (DNA polymerase gamma, catalytic subunit): IAGP from ClinVar; IAGP from ClinVar PMID:12210792; IAGP from ClinVar PMID:12707443; 8 more
- TK2 (thymidine kinase 2): IAGP from ClinVar; IAGP from ClinVar PMID:12682338; IAGP from ClinVar PMID:16199547; 3 more
- TWNK (twinkle mtDNA helicase): ISS from MouseDO

Further genes annotated to more specific terms (30):
- AGK (acylglycerol kinase)
- AQP4 (aquaporin 4)
- DGUOK (deoxyguanosine kinase)
- GUK1 (guanylate kinase 1)
- LIG3 (DNA ligase 3)
- LOC130067861
- LOC130067862
- MGME1 (mitochondrial genome maintenance exonuclease 1)
- MRM2 (mitochondrial rRNA methyltransferase 2)
- MSTO1 (misato mitochondrial distribution and morphology regulator 1)
- MT-TK (mitochondrially encoded tRNA lysine)
- MT-TW (mitochondrially encoded tRNA tryptophan)
- NCAPH2 (non-SMC condensin II complex subunit H2)
- OPA1 (OPA1 mitochondrial dynamin like GTPase)
- POLG2 (DNA polymerase gamma 2, accessory subunit)
- POLGARF (POLG alternative reading frame)
- POLRMT (RNA polymerase mitochondrial)
- RCBTB2 (RCC1 and BTB domain containing protein 2)
- RRM2B (ribonucleotide reductase regulatory TP53 inducible subunit M2B)
- SCO2 (synthesis of cytochrome C oxidase 2)
- SLC25A10 (solute carrier family 25 member 10)
- SLC25A21 (solute carrier family 25 member 21)
- SLC25A4 (solute carrier family 25 member 4)
- SOD2 (superoxide dismutase 2)
- SUCLA2 (succinate-CoA ligase ADP-forming subunit beta)
- SUCLG1 (succinate-CoA ligase GDP/ADP-forming subunit alpha)
- SUCLG2 (succinate-CoA ligase GDP-forming subunit beta)
- TFAM (transcription factor A, mitochondrial)
- TKFC (triokinase and FMN cyclase)
- TYMP (thymidine phosphorylase)

Disease: mitochondrial DNA depletion syndrome
A mitochondrial metabolism disease that is characterized by significant reduction in mitochondrial DNA in affected tissues, resulting in impaired mtDNA-encoded protein synthesis and energy production in the affected tissues and organs.
Identifier: DOID:0070329
Synonyms: mitochondrial DNA depletion syndromes; mtDNA depletion syndrome
Parent terms: is a mitochondrial metabolism disease
Child terms with annotated genes: mitochondrial DNA depletion syndrome-21 (1); mitochondrial DNA depletion syndrome 16 (1); mitochondrial DNA depletion syndrome 16B (1); mitochondrial DNA depletion syndrome 17 (1); mitochondrial DNA depletion syndrome 18 (1); mitochondrial DNA depletion syndrome 19 (1); mitochondrial DNA depletion syndrome 20 (1); mitochondrial myopathy and ataxia (1); mitochondrial DNA depletion syndrome 3 (2); Alpers-Huttenlocher syndrome (4); mitochondrial DNA depletion syndrome 5 (2); mitochondrial DNA depletion syndrome 6 (1); mitochondrial DNA depletion syndrome 9 (2); mitochondrial DNA depletion syndrome 11 (1); mitochondrial DNA depletion syndrome 12a (1); mitochondrial DNA depletion syndrome 13 (1); Sengers syndrome (3); mitochondrial DNA depletion syndrome 12b (1); mitochondrial DNA depletion syndrome 14 (1); mitochondrial DNA depletion syndrome 15 (1); Mitochondrial DNA Depletion Syndrome, MNGIE Type (10); Mitochondrial DNA Depletion Syndrome, Myopathic Form (1); Mitochondrial DNA Depletion Syndrome, Hepatocerebral Form, Autosomal Recessive (1)
